microRNA set: Cardiomegaly
Species: Rattus norvegicus
Database: miEAA, miRWalk Diseases mature

microRNAs (4):
rno-miR-27a-3p, rno-miR-23a-3p, rno-miR-21-5p, rno-miR-1-3p
